# EP300

Organism: Homo sapiens
Source: Enrichr library Transcription Factor PPIs
Set type: proteins that physically interact with the named protein or belong to its complex

Genes (473):
HDAC1, CREB3L4, GATA4, KAT2B, HMGN2, STAT4, PPARA, LRRFIP1, FOSL2, CLTC, SAV1, MYOD1, POLR2A, SUV39H1, NEDD1, HOXA10, UBE2I, SP3, PRMT1, SRY, VDR, H2AC4, NR1H4, GOPC, ETV4,
PRKACA, DEK, MDC1, CHD4, TBP, DDB1, SERPINA5, PLK1, CALCOCO1, MAGED1, SRC, DDX5, ERCC8, TCF7L1, POLD2, STAT5B, CTBP1, HOXB3, TAT, SRCAP, H1-3, ZRANB2, MEF2A, CREBBP, HIF1A,
NPM1, USF2, CTBP2, ESR2, NR2F2, AHR, H3C14, CREB3, H4C1, RECQL4, ANAPC7, ZC3H12A, OLIG2, RPS6KB1, ATXN3, PSMD9, MSTO1, SOX4, EID2, TSG101, MAML1, IRF2, H2AC6, CRX, ANAPC2,
SENP3, RIPK1, CDH1, DAO, MAPK14, MTA1, PTMS, H4C16, H2BC21, GAA, ARSF, SNW1, PRKCD, ELSPBP1, PAXIP1, EMB, EWSR1, SNIP1, VPS18, HDAC7, ATM, STAT3, FHL2, IRF7, NR1I3,
ING4, CAMK1D, ASCL2, CHUK, PIAS3, NFKB1, ITIH3, PCBD1, DDIT3, ING2, NPAS2, CCNT1, UBC, SIRT1, H4C14, PRKAA1, XRCC6, FOSB, ACTB, SELENOP, JDP2, IMMT, CASK, ACSM5, SIRT3,
NFATC1, CTTN, VHL, PLSCR2, H2BC3, TGFBR1, BCL11B, NFKB2, BRCA1, NCOA3, TRAF2, RPS6KB2, CAMK4, BMAL1, H2AC25, BRD7, NEUROD1, PARP1, MN1, CXCL8, NCOR2, PGR, CRTC2, BCAS2, ENO1,
TAL1, NBN, GRB2, SP1, MPG, PELP1, FBXW8, PLG, STAT2, NCOA6, KLF16, SUB1, RAD50, HAND2, NFYA, PPARD, EPC1, ING1, HSP90AA2P, ETS2, ELF3, POU3F2, CARM1, MAPT, DDB2,
TRIP4, FOXO3, NR4A1, XBP1, HNRNPU, ZFPM2, HOXB6, H2AC20, STRAP, CDK9, CEBPB, E2F5, NAP1L1, FBXL5, PCK1, MECP2, TCF7L2, NAP1L4, STAT1, DDX24, TCF12, APEX1, SS18L1, NFATC2, NFYB,
PLSCR1, KLF4, HNF1A, TP53, LEF1, MAP9, KDM1A, ZNF148, H1-1, ANAPC5, CBX8, ETV1, TCF7, KLF2, IFNAR1, GPS2, H3C1, ELK1, GAPDH, MRE11, SMAD3, CITED1, SIRT2, ASCL1, GTF3C3,
BRD4, MYBBP1A, NCOA2, PPARG, TNIP2, PPARGC1A, ATF4, TCL1A, AR, SMAD1, SET, N4BP2, UBTF, TACC2, PITX2, GTF3C5, EPO, GPBP1, SREBF1, KLF5, DECR2, GATA2, SS18, IRF3, MYOCD,
RPS6KA5, TGS1, KRT18, JUND, STAT5A, GABPA, IRF5, HBP1, ABL1, FOS, THRA, TSNAX, WASL, HOXB2, CREB5, TWIST1, KPNA2, IL17A, KLF8, GATA1, SPHK1, FBXW2, CTF1, RELA, MAX,
RXRA, CNTN2, CCND1, MDM2, HDAC3, CNOT4, KLF11, RORA, CLOCK, GATA6, BTRC, TBX21, CDX2, MSH6, H3-3A, SMAD2, IRF1, ATF5, NEIL2, JUN, FOSL1, JUNB, KCTD5, MCM3AP, REL,
HOXD10, GTF3C1, TP53BP1, FOXA2, BAG6, PCK2, KAT6A, ZEB1, PAX8, HOXD4, NEUROG1, PROX1, ZNF76, TRERF1, RPL27, TP63, MAPRE1, WDR59, TGFB1I1, RAN, CD44, MITF, PRKCA, MEF2C, PPP2R5C,
RAD23A, GOLGA2, SGCG, CEBPD, ALX1, STAT6, ANXA2, ACTA1, MYB, COPS6, SOX9, RFC1, TCF4, IL17F, MGMT, C1R, PIN1, PRKN, IGBP1, CDKN1A, MAP2K1, YAP1, EPAS1, ING5, PCNA,
ESR1, TNK2, MEF2D, MAPK1, HERC1, FOXP3, AKT1, JMY, HDAC6, CEBPA, SMARCA2, SMAD5, PRDX4, CDC16, ATR, SATB1, NR3C1, TAF1B, PLAGL1, NPY5R, CAMK1, TDG, HOXB1, MYBL2, TCF3,
RUNX1, KHDRBS1, KAT5, PTMA, HDAC2, TLE6, LCP2, FBXO3, KLF13, HOXB7, YY1, DBP, FBXO25, NCOA1, PIK3R1, BCL3, DDX17, ATG7, CDK2, GTF3C2, SMAD7, TINAGL1, MYC, CTNNB1, THPO,
PAX5, EID1, CD2, PRDM2, ZBTB17, CFH, SMAD4, SMARCD1, FEN1, RUNX3, CDT1, RB1, FLII, TADA3, TFAP2A, EGR1, ETS1, RARA, PML, TP73, BCL6, RUNX2, NCOR1, RBM14, CDC20,
MTF1, ATXN7, FN1, HOXB9, HNRNPUL1, USF1, ZBTB16, PKM, CREB3L1, HMGN1, ACTA2, CREB3L3, ZBTB7B, MAF, HPS6, PDHX, NUP98, IFNAR2, XPA, SKP2, DTX1, CREB1, GTF2B, NOXA1, CREB3L2,
TNP2, KAT2A, MAP3K5, H3-4, GRIP1, SERTAD1, NOTCH1, H2AC21, UBQLN1, CAMK1G, HIPK2, MDM4, CITED2, PAX6, HOXB4, CITED4, PAK2, NUPR1, GATA5, ATF2, FOXO1, ARNT, YBX1
